microRNA set: Khdc1b
Species: Mus musculus
Database: miEAA, miRTarBase mature

microRNAs (1):
mmu-miR-654-5p
